microRNA set: positive regulation of chondrocyte differentiation
Species: Homo sapiens
Database: miEAA, miRPathDB GO Biological process mature

microRNAs (4):
- hsa-miR-199a-5p
- hsa-miR-3162-3p
- hsa-miR-22-3p
- hsa-miR-132-3p
